Organism: Mus musculus
Source: miEAA, miRTarBase mature

microRNAs (1):
mmu-miR-153-3p

microRNA set: Clcn4
